Organism: Caenorhabditis elegans
Source: TargetScan Worm 6.2
Method: predicted from conserved seed matches in 3' UTRs; 8mer sites are usually the strongest, then 7mer-m8 and 7mer-A1

Predicted targets with a conserved site (16):
- bus-8
- C34E11.2 (MH2 domain-containing protein)
- cpna-2 (Copine family protein 2)
- egl-3 (Neuroendocrine convertase 2)
- F23F1.5 (Snurportin-1)
- F26A10.2 (C2H2-type domain-containing protein)
- grk-1 (G protein-coupled receptor kinase 1)
- msa-1 (uncharacterized protein)
- nhr-31 (Nuclear hormone receptor family member nhr-31)
- noca-1 (Non-centrosomal microtubule array protein 1)
- prmn-1 (PRoMiNin (5-transmembrane domain glycoprotein) homolog)
- rpl-22 (Large ribosomal subunit protein eL22)
- T03G6.3 (Ectonucleotide pyrophosphatase/phosphodiesterase family member 6)
- tag-340 (START domain-containing protein)
- twk-17 (Potassium channel domain-containing protein)
- ulp-4 (Ubiquitin-like protease 4)

microRNA family (representative): cel-miR-4806-5p
